Organism: Rattus norvegicus
Source: Gene Ontology annotations
Aspect: biological process
Evidence codes: IEA electronic annotation; ISO sequence orthology; ISS sequence or structural similarity

Genes annotated directly (3):
- Gpld1 (glycosylphosphatidylinositol specific phospholipase D1): involved in, ISS; ISO
- Lipg (lipase G, endothelial type): involved in, IEA; ISO
- Trem2 (triggering receptor expressed on myeloid cells 2): involved in, ISO

GO term: positive regulation of high-density lipoprotein particle clearance
Any process that increases the rate, frequency or extent of high-density lipoprotein particle clearance. High-density lipoprotein particle clearance is the process in which a high-density lipoprotein particle is removed from the blood via receptor-mediated endocytosis and its constituent parts degraded.
Identifier: GO:0010983
Parent terms: is a regulation of high-density lipoprotein particle clearance; is a positive regulation of lipoprotein particle clearance
Regulates: positively regulates high-density lipoprotein particle clearance
